Organism: Homo sapiens
Source: Enrichr library Rummagene signatures
Set type: gene sets mined from supplementary tables of open-access papers
Resource: https://rummagene.com/

Labelled up (114):
AP2S1 ATG14 ATG7 BMAL2 BUB1 CD109 CDC34 CDC40 CDYL CNNM3 CS CTPS1 CUL9 DDX19B DEDD2 DHX57 EHMT1 ERCC6 FBXL12 FUOM GCLM GNG5 GNG5B GNS GTF2F1
HEG1 HSP90AB1 HSP90AB3P HSPG2 HYCC1 IKZF2 ILRUN IQCE IRAK1 IRF7 ISY1 ISY1-RAB43 JADE2 JRK KDELR1 KMT2E KRIT1 LAPTM4B MAU2 MCM3AP MCRIP1 METTL15 METTL15P1 MRPL49 NAA20
NEURL4 NIPA1 NIPAL3 NTHL1 NUDT22 NUMA1 NUP62 OTUD6B PACSIN2 PCSK6 PER1 PLEKHB2 PML POLD1 PPFIA1 PPIL2 PPP1R13B PRPF8 PSMC4 PTPN11 RO60 RPL22 RPLP1 RRN3 RRN3P2
S100A6 SEMA3C SEMA3F SEMA4D SETDB1 SLC26A11 SLC2A6 SLC35F6 SLC35G1 SLC8B1 SLX1A SLX1B SNRPN SNURF SSBP4 STT3B SWAP70 TET2 TEX261 TLE5 TM9SF2 TMEM141 TMEM50A TNRC18 TOLLIP
TSPAN17 TTYH3 TXN2 UBE2O UCK1 UGDH UMAD1 UPF2 VGLL4 VPS51 WASHC4 XRCC5 ZFYVE26 ZNF146

Set: PMC10103842-DataSheet5.xlsx-TR57 GO UP-TALDO1
Study: PMC10103842
